# protein K63-linked ubiquitination (GO:0070534)

Organism: Homo sapiens
Source: miEAA, GO Annotations indirect mature

microRNAs (994):
hsa-miR-3690, hsa-miR-942-5p, hsa-miR-1225-3p, hsa-miR-4455, hsa-miR-3929, hsa-miR-6870-3p, hsa-miR-6780b-5p, hsa-miR-3689e, hsa-miR-4728-5p, hsa-miR-761, hsa-miR-6777-3p, hsa-miR-4639-5p, hsa-miR-26b-5p, hsa-miR-605-3p, hsa-miR-6841-5p, hsa-miR-1909-3p, hsa-miR-6873-3p, hsa-miR-19a-3p, hsa-miR-361-3p, hsa-miR-151a-3p, hsa-miR-32-5p, hsa-miR-3179, hsa-miR-3612, hsa-miR-21-5p, hsa-miR-520d-3p,
hsa-miR-3190-3p, hsa-miR-514b-5p, hsa-miR-4445-5p, hsa-miR-3916, hsa-miR-3664-5p, hsa-miR-3150b-3p, hsa-miR-410-5p, hsa-miR-6851-5p, hsa-miR-372-3p, hsa-miR-374a-5p, hsa-miR-1268a, hsa-miR-6739-5p, hsa-miR-4645-3p, hsa-miR-6805-3p, hsa-miR-877-5p, hsa-miR-497-5p, hsa-miR-4717-3p, hsa-miR-103a-3p, hsa-miR-3154, hsa-miR-6765-5p, hsa-miR-4768-3p, hsa-miR-6800-5p, hsa-miR-3646, hsa-miR-6731-5p, hsa-miR-150-5p,
hsa-miR-633, hsa-miR-512-3p, hsa-miR-362-3p, hsa-miR-6858-5p, hsa-miR-6127, hsa-miR-6859-5p, hsa-miR-6734-3p, hsa-miR-6873-5p, hsa-miR-4265, hsa-miR-1277-5p, hsa-miR-6809-3p, hsa-miR-4486, hsa-miR-323a-5p, hsa-miR-1224-5p, hsa-miR-628-5p, hsa-miR-92a-3p, hsa-miR-4456, hsa-miR-4319, hsa-miR-6501-3p, hsa-miR-6856-5p, hsa-miR-6821-5p, hsa-miR-3170, hsa-miR-4697-5p, hsa-miR-3675-5p, hsa-miR-30c-1-3p,
hsa-miR-335-5p, hsa-miR-6796-5p, hsa-miR-491-5p, hsa-miR-6514-5p, hsa-miR-192-3p, hsa-miR-524-5p, hsa-miR-6818-5p, hsa-miR-8070, hsa-miR-8087, hsa-miR-520a-3p, hsa-miR-6801-5p, hsa-miR-526b-5p, hsa-miR-4483, hsa-miR-548n, hsa-miR-6811-3p, hsa-miR-3672, hsa-miR-1323, hsa-miR-18a-5p, hsa-miR-6134, hsa-miR-3187-5p, hsa-miR-4644, hsa-miR-3937, hsa-miR-6849-3p, hsa-miR-6791-3p, hsa-miR-6733-3p,
hsa-miR-1322, hsa-miR-8084, hsa-miR-4716-5p, hsa-miR-6763-5p, hsa-miR-5581-3p, hsa-miR-137-3p, hsa-miR-769-5p, hsa-miR-6830-3p, hsa-miR-1178-3p, hsa-miR-4534, hsa-miR-759, hsa-miR-3674, hsa-miR-6890-3p, hsa-miR-5002-5p, hsa-miR-6894-3p, hsa-miR-6756-5p, hsa-miR-7158-3p, hsa-miR-106b-5p, hsa-miR-3153, hsa-miR-3689a-3p, hsa-miR-4646-5p, hsa-miR-3670, hsa-miR-6797-5p, hsa-miR-3187-3p, hsa-miR-6788-5p,
hsa-miR-516b-3p, hsa-miR-6766-5p, hsa-miR-4297, hsa-miR-484, hsa-miR-4251, hsa-miR-128-3p, hsa-miR-3617-5p, hsa-miR-3152-3p, hsa-miR-3144-5p, hsa-miR-6848-5p, hsa-miR-4438, hsa-miR-593-5p, hsa-miR-6858-3p, hsa-miR-6889-5p, hsa-miR-520f-5p, hsa-miR-3158-5p, hsa-miR-4666a-5p, hsa-miR-4284, hsa-miR-599, hsa-miR-31-3p, hsa-miR-6862-3p, hsa-miR-539-5p, hsa-miR-203a-5p, hsa-miR-377-5p, hsa-miR-6886-3p,
hsa-miR-889-3p, hsa-miR-4537, hsa-miR-6783-3p, hsa-miR-3679-3p, hsa-miR-641, hsa-miR-765, hsa-miR-3136-3p, hsa-miR-1825, hsa-miR-185-5p, hsa-miR-6795-3p, hsa-miR-193b-5p, hsa-miR-4252, hsa-miR-20b-3p, hsa-miR-6746-5p, hsa-miR-5003-3p, hsa-miR-338-3p, hsa-miR-4703-5p, hsa-miR-4667-3p, hsa-miR-485-5p, hsa-miR-1299, hsa-miR-7154-3p, hsa-miR-571, hsa-miR-4783-5p, hsa-miR-3192-5p, hsa-miR-578,
hsa-miR-4313, hsa-miR-431-5p, hsa-miR-3663-3p, hsa-miR-3120-3p, hsa-miR-3714, hsa-miR-4794, hsa-miR-4457, hsa-miR-922, hsa-miR-4305, hsa-miR-23b-5p, hsa-miR-4760-3p, hsa-miR-7111-5p, hsa-miR-520d-5p, hsa-miR-494-5p, hsa-miR-7151-3p, hsa-miR-8075, hsa-miR-509-5p, hsa-miR-6853-5p, hsa-miR-7-5p, hsa-miR-6743-5p, hsa-miR-6890-5p, hsa-miR-378a-3p, hsa-miR-6507-5p, hsa-miR-320a-3p, hsa-miR-3926,
hsa-miR-6812-3p, hsa-miR-516b-5p, hsa-miR-3124-3p, hsa-miR-664a-3p, hsa-miR-548u, hsa-miR-7851-3p, hsa-miR-4665-5p, hsa-miR-17-5p, hsa-miR-4789-3p, hsa-miR-6762-3p, hsa-miR-4713-5p, hsa-miR-6086, hsa-miR-4727-3p, hsa-miR-6720-3p, hsa-miR-126-5p, hsa-miR-744-3p, hsa-miR-4786-3p, hsa-miR-4286, hsa-miR-214-5p, hsa-miR-5694, hsa-miR-6893-3p, hsa-miR-345-3p, hsa-miR-4768-5p, hsa-miR-98-5p, hsa-miR-1184,
hsa-miR-605-5p, hsa-miR-4656, hsa-miR-501-5p, hsa-miR-30d-5p, hsa-miR-6744-5p, hsa-miR-4492, hsa-miR-6501-5p, hsa-miR-6079, hsa-miR-101-3p, hsa-miR-5089-5p, hsa-miR-376a-2-5p, hsa-miR-338-5p, hsa-miR-660-3p, hsa-miR-500a-3p, hsa-miR-302a-5p, hsa-miR-877-3p, hsa-miR-6715b-5p, hsa-miR-6894-5p, hsa-miR-3614-5p, hsa-miR-548ah-5p, hsa-miR-543, hsa-miR-6864-3p, hsa-miR-8485, hsa-miR-181a-5p, hsa-miR-6891-5p,
hsa-miR-328-5p, hsa-miR-7704, hsa-miR-328-3p, hsa-miR-367-3p, hsa-miR-6794-3p, hsa-miR-449c-5p, hsa-miR-4694-5p, hsa-miR-6513-5p, hsa-miR-6779-5p, hsa-miR-4652-5p, hsa-miR-493-5p, hsa-miR-20a-5p, hsa-miR-4322, hsa-miR-548p, hsa-miR-3619-3p, hsa-miR-222-3p, hsa-miR-670-3p, hsa-miR-200c-3p, hsa-miR-193b-3p, hsa-miR-661, hsa-miR-7160-5p, hsa-miR-29a-3p, hsa-miR-1229-3p, hsa-miR-3175, hsa-miR-664b-3p,
hsa-miR-612, hsa-miR-7106-5p, hsa-miR-5588-3p, hsa-miR-3074-3p, hsa-miR-615-3p, hsa-miR-4661-3p, hsa-miR-4496, hsa-miR-3180-5p, hsa-miR-4695-5p, hsa-miR-374b-5p, hsa-miR-873-3p, hsa-miR-6777-5p, hsa-miR-3173-3p, hsa-miR-25-5p, hsa-miR-513b-5p, hsa-miR-3620-5p, hsa-miR-4795-3p, hsa-miR-758-5p, hsa-miR-6823-5p, hsa-miR-656-5p, hsa-miR-4473, hsa-miR-655-5p, hsa-miR-6514-3p, hsa-miR-3942-5p, hsa-miR-4755-3p,
hsa-miR-5581-5p, hsa-miR-3935, hsa-miR-203b-3p, hsa-miR-15b-3p, hsa-miR-4437, hsa-miR-6766-3p, hsa-miR-1303, hsa-miR-92a-2-5p, hsa-miR-7515, hsa-miR-302c-5p, hsa-miR-423-3p, hsa-miR-6848-3p, hsa-miR-3125, hsa-miR-4525, hsa-let-7a-5p, hsa-miR-6814-5p, hsa-miR-520g-3p, hsa-miR-3681-3p, hsa-miR-598-3p, hsa-miR-500b-3p, hsa-miR-5189-5p, hsa-miR-96-5p, hsa-miR-6884-5p, hsa-miR-6516-5p, hsa-miR-4330,
hsa-miR-3132, hsa-miR-4694-3p, hsa-miR-149-5p, hsa-miR-331-3p, hsa-miR-4779, hsa-miR-4478, hsa-miR-6812-5p, hsa-miR-6847-5p, hsa-miR-16-5p, hsa-miR-224-3p, hsa-miR-532-3p, hsa-miR-1251-3p, hsa-miR-876-3p, hsa-miR-1294, hsa-miR-6844, hsa-miR-4740-3p, hsa-miR-92a-1-5p, hsa-miR-6793-3p, hsa-miR-183-5p, hsa-miR-642a-3p, hsa-miR-655-3p, hsa-miR-1587, hsa-miR-1268b, hsa-miR-6755-5p, hsa-miR-6720-5p,
hsa-miR-3665, hsa-miR-3689c, hsa-miR-149-3p, hsa-miR-4488, hsa-miR-4765, hsa-miR-6887-5p, hsa-miR-4723-5p, hsa-miR-662, hsa-miR-6736-3p, hsa-miR-6878-3p, hsa-miR-7109-3p, hsa-miR-762, hsa-miR-28-5p, hsa-miR-135b-5p, hsa-miR-1237-5p, hsa-miR-4759, hsa-miR-5683, hsa-miR-3689a-5p, hsa-miR-4433a-5p, hsa-miR-5009-3p, hsa-miR-4689, hsa-miR-29c-3p, hsa-miR-588, hsa-miR-6806-3p, hsa-miR-4707-3p,
hsa-miR-595, hsa-miR-4267, hsa-miR-548g-3p, hsa-miR-370-3p, hsa-miR-3976, hsa-miR-4714-3p, hsa-miR-490-5p, hsa-miR-514a-3p, hsa-miR-450a-1-3p, hsa-miR-4699-5p, hsa-miR-383-5p, hsa-miR-30c-2-3p, hsa-miR-26a-5p, hsa-miR-199b-5p, hsa-miR-129-5p, hsa-miR-3941, hsa-miR-7854-3p, hsa-miR-3139, hsa-miR-6804-5p, hsa-miR-4280, hsa-miR-4801, hsa-miR-216a-3p, hsa-miR-6835-5p, hsa-miR-29b-3p, hsa-miR-17-3p,
hsa-miR-186-3p, hsa-miR-302b-3p, hsa-miR-4533, hsa-miR-200b-3p, hsa-miR-940, hsa-miR-2116-3p, hsa-miR-130b-5p, hsa-miR-491-3p, hsa-miR-323b-5p, hsa-miR-6832-3p, hsa-miR-1249-5p, hsa-miR-6836-3p, hsa-miR-4744, hsa-miR-4781-3p, hsa-miR-6129, hsa-miR-3617-3p, hsa-miR-3194-3p, hsa-miR-6733-5p, hsa-miR-4309, hsa-miR-766-5p, hsa-miR-4469, hsa-miR-4524a-3p, hsa-miR-4719, hsa-miR-2110, hsa-miR-509-3-5p,
hsa-miR-4635, hsa-miR-8068, hsa-miR-3619-5p, hsa-miR-498-5p, hsa-miR-4649-5p, hsa-miR-3650, hsa-miR-6758-5p, hsa-miR-5193, hsa-miR-616-5p, hsa-miR-4274, hsa-miR-4725-5p, hsa-miR-135a-5p, hsa-miR-1255a, hsa-miR-5087, hsa-miR-545-3p, hsa-miR-1914-3p, hsa-miR-1343-3p, hsa-miR-496, hsa-miR-5088-3p, hsa-miR-659-3p, hsa-miR-3152-5p, hsa-miR-6502-3p, hsa-miR-3165, hsa-miR-6722-3p, hsa-miR-1301-3p,
hsa-miR-30b-5p, hsa-miR-1227-3p, hsa-miR-4793-3p, hsa-miR-6846-5p, hsa-miR-3148, hsa-miR-6888-5p, hsa-miR-3609, hsa-miR-7848-3p, hsa-miR-4268, hsa-miR-219a-5p, hsa-miR-340-3p, hsa-miR-183-3p, hsa-miR-4802-5p, hsa-miR-324-5p, hsa-miR-6866-5p, hsa-miR-329-3p, hsa-miR-6832-5p, hsa-miR-208b-3p, hsa-miR-214-3p, hsa-miR-4321, hsa-miR-216a-5p, hsa-miR-107, hsa-miR-92b-3p, hsa-miR-8071, hsa-miR-519d-3p,
hsa-miR-1285-3p, hsa-miR-424-3p, hsa-miR-124-3p, hsa-miR-195-5p, hsa-miR-1229-5p, hsa-miR-6510-5p, hsa-miR-4700-5p, hsa-miR-197-5p, hsa-miR-520b-3p, hsa-miR-302a-3p, hsa-miR-10a-5p, hsa-miR-4715-3p, hsa-miR-4693-3p, hsa-miR-129-1-3p, hsa-miR-548e-5p, hsa-miR-6880-3p, hsa-miR-32-3p, hsa-miR-6737-5p, hsa-miR-383-3p, hsa-miR-208a-3p, hsa-miR-302d-3p, hsa-miR-125b-5p, hsa-miR-4688, hsa-miR-648, hsa-miR-371b-3p,
hsa-miR-3116, hsa-miR-4772-3p, hsa-miR-625-5p, hsa-miR-6829-5p, hsa-miR-1976, hsa-miR-1233-5p, hsa-miR-8085, hsa-miR-6847-3p, hsa-miR-4763-5p, hsa-miR-371a-5p, hsa-miR-6826-5p, hsa-miR-5787, hsa-miR-1267, hsa-miR-4509, hsa-miR-302e, hsa-miR-8089, hsa-miR-34a-3p, hsa-miR-216b-3p, hsa-miR-5189-3p, hsa-miR-1271-5p, hsa-miR-210-3p, hsa-miR-5696, hsa-miR-3121-5p, hsa-miR-892c-5p, hsa-miR-502-5p,
hsa-miR-8076, hsa-miR-6769b-5p, hsa-miR-4423-5p, hsa-miR-6081, hsa-miR-4643, hsa-miR-4711-3p, hsa-miR-7977, hsa-miR-637, hsa-miR-4477a, hsa-miR-7108-5p, hsa-miR-4325, hsa-miR-2682-5p, hsa-miR-4516, hsa-miR-190b-5p, hsa-miR-7112-3p, hsa-miR-1228-5p, hsa-miR-296-3p, hsa-miR-548av-3p, hsa-miR-363-5p, hsa-miR-23b-3p, hsa-miR-6785-5p, hsa-miR-6088, hsa-miR-6885-5p, hsa-miR-4774-3p, hsa-miR-6865-3p,
hsa-miR-581, hsa-miR-5690, hsa-miR-93-5p, hsa-miR-5194, hsa-miR-6747-3p, hsa-miR-6732-5p, hsa-miR-199a-5p, hsa-miR-4276, hsa-miR-6515-5p, hsa-miR-221-3p, hsa-miR-204-3p, hsa-miR-4485-5p, hsa-miR-6786-3p, hsa-miR-939-5p, hsa-miR-4517, hsa-miR-125a-5p, hsa-miR-4434, hsa-miR-590-3p, hsa-miR-1273h-5p, hsa-miR-4304, hsa-miR-550a-3p, hsa-miR-6742-3p, hsa-miR-199b-3p, hsa-miR-4639-3p, hsa-miR-650,
hsa-miR-518c-5p, hsa-miR-6843-3p, hsa-miR-8064, hsa-miR-548ac, hsa-miR-6787-3p, hsa-miR-4761-5p, hsa-miR-548ap-3p, hsa-miR-363-3p, hsa-miR-582-5p, hsa-miR-1293, hsa-miR-3928-5p, hsa-miR-613, hsa-miR-1247-3p, hsa-miR-6870-5p, hsa-miR-652-3p, hsa-miR-1236-5p, hsa-miR-6817-3p, hsa-miR-1270, hsa-miR-574-5p, hsa-miR-579-3p, hsa-miR-665, hsa-miR-548v, hsa-miR-6825-5p, hsa-miR-3689f, hsa-miR-373-5p,
hsa-miR-541-5p, hsa-miR-146a-5p, hsa-miR-4642, hsa-miR-4731-3p, hsa-miR-124-5p, hsa-miR-206, hsa-miR-1304-5p, hsa-miR-885-5p, hsa-miR-410-3p, hsa-miR-6735-3p, hsa-miR-6869-5p, hsa-miR-586, hsa-miR-522-3p, hsa-miR-1205, hsa-miR-6124, hsa-miR-30b-3p, hsa-miR-3924, hsa-miR-653-5p, hsa-miR-4530, hsa-miR-6799-5p, hsa-miR-892b, hsa-miR-933, hsa-miR-4498, hsa-miR-378a-5p, hsa-miR-656-3p,
hsa-miR-2392, hsa-miR-4662a-5p, hsa-miR-6845-3p, hsa-miR-1304-3p, hsa-miR-4676-5p, hsa-miR-7843-3p, hsa-miR-4257, hsa-miR-939-3p, hsa-miR-136-3p, hsa-miR-3913-5p, hsa-miR-6089, hsa-miR-146b-5p, hsa-miR-129-2-3p, hsa-miR-4505, hsa-miR-6729-5p, hsa-miR-610, hsa-miR-2467-3p, hsa-miR-6778-5p, hsa-miR-4667-5p, hsa-miR-3202, hsa-miR-495-5p, hsa-miR-3174, hsa-miR-558, hsa-miR-6805-5p, hsa-miR-497-3p,
hsa-miR-122-5p, hsa-miR-4739, hsa-miR-340-5p, hsa-miR-4670-3p, hsa-miR-5197-5p, hsa-miR-548aa, hsa-miR-4793-5p, hsa-miR-100-5p, hsa-miR-6860, hsa-miR-34a-5p, hsa-miR-1296-3p, hsa-miR-6499-3p, hsa-miR-139-3p, hsa-miR-4738-3p, hsa-miR-3689b-3p, hsa-miR-6796-3p, hsa-miR-4797-5p, hsa-miR-7976, hsa-miR-155-5p, hsa-miR-3940-3p, hsa-let-7d-5p, hsa-miR-143-3p, hsa-miR-455-3p, hsa-miR-8082, hsa-miR-15a-5p,
hsa-miR-7155-3p, hsa-miR-6770-5p, hsa-miR-218-2-3p, hsa-miR-4291, hsa-miR-6500-3p, hsa-miR-6829-3p, hsa-miR-5011-5p, hsa-miR-4271, hsa-miR-4499, hsa-miR-215-5p, hsa-miR-6878-5p, hsa-miR-7109-5p, hsa-miR-6880-5p, hsa-miR-4680-5p, hsa-miR-1827, hsa-miR-4296, hsa-miR-374c-5p, hsa-miR-6133, hsa-miR-548s, hsa-miR-5187-5p, hsa-miR-223-5p, hsa-miR-30c-5p, hsa-miR-668-5p, hsa-miR-320e, hsa-miR-1343-5p,
hsa-miR-6883-5p, hsa-miR-6867-5p, hsa-miR-425-5p, hsa-miR-3121-3p, hsa-miR-548o-3p, hsa-miR-7157-5p, hsa-miR-371b-5p, hsa-miR-587, hsa-miR-6759-5p, hsa-miR-4714-5p, hsa-miR-567, hsa-miR-624-3p, hsa-miR-3135a, hsa-miR-361-5p, hsa-miR-2114-5p, hsa-miR-342-3p, hsa-miR-1252-5p, hsa-miR-6855-5p, hsa-miR-432-3p, hsa-miR-520e-3p, hsa-miR-6749-3p, hsa-miR-1321, hsa-miR-6804-3p, hsa-miR-520f-3p, hsa-miR-591,
hsa-miR-190a-5p, hsa-miR-3191-3p, hsa-miR-6512-3p, hsa-miR-505-5p, hsa-miR-1910-3p, hsa-miR-936, hsa-miR-1275, hsa-miR-924, hsa-miR-4519, hsa-miR-548h-3p, hsa-miR-224-5p, hsa-miR-3143, hsa-miR-513a-5p, hsa-miR-4731-5p, hsa-miR-769-3p, hsa-miR-7162-3p, hsa-miR-548c-3p, hsa-miR-4725-3p, hsa-miR-7162-5p, hsa-miR-620, hsa-miR-1233-3p, hsa-miR-3667-3p, hsa-miR-6893-5p, hsa-miR-99b-5p, hsa-miR-584-5p,
hsa-miR-8069, hsa-miR-3122, hsa-miR-3137, hsa-miR-3689b-5p, hsa-miR-4435, hsa-miR-34b-5p, hsa-miR-93-3p, hsa-miR-744-5p, hsa-miR-29a-5p, hsa-miR-15b-5p, hsa-miR-6738-5p, hsa-miR-642b-3p, hsa-miR-5001-5p, hsa-miR-6852-5p, hsa-miR-6798-5p, hsa-miR-3664-3p, hsa-miR-5000-5p, hsa-miR-373-3p, hsa-miR-615-5p, hsa-miR-6872-3p, hsa-miR-182-5p, hsa-miR-133b, hsa-miR-4753-3p, hsa-miR-6128, hsa-miR-499a-5p,
hsa-miR-4279, hsa-miR-4283, hsa-miR-4770, hsa-miR-367-5p, hsa-miR-6833-3p, hsa-miR-3658, hsa-miR-4470, hsa-miR-4510, hsa-miR-548m, hsa-miR-3145-3p, hsa-miR-3613-3p, hsa-miR-6716-5p, hsa-miR-4649-3p, hsa-miR-508-3p, hsa-miR-664a-5p, hsa-miR-483-5p, hsa-miR-5186, hsa-miR-5586-3p, hsa-miR-708-5p, hsa-miR-6885-3p, hsa-miR-3129-5p, hsa-let-7e-5p, hsa-miR-6857-3p, hsa-miR-5010-5p, hsa-miR-548t-3p,
hsa-miR-382-3p, hsa-miR-4722-5p, hsa-miR-30a-5p, hsa-miR-192-5p, hsa-miR-6727-3p, hsa-miR-640, hsa-miR-147a, hsa-miR-486-5p, hsa-miR-299-3p, hsa-miR-6165, hsa-miR-6810-5p, hsa-miR-297, hsa-miR-767-5p, hsa-miR-187-5p, hsa-miR-520c-3p, hsa-miR-6729-3p, hsa-miR-199a-3p, hsa-miR-4294, hsa-miR-1288-5p, hsa-let-7b-5p, hsa-miR-134-3p, hsa-miR-493-3p, hsa-miR-494-3p, hsa-miR-5008-5p, hsa-miR-324-3p,
hsa-miR-4428, hsa-miR-526b-3p, hsa-miR-25-3p, hsa-miR-1226-3p, hsa-miR-511-3p, hsa-miR-127-5p, hsa-miR-875-3p, hsa-miR-4653-3p, hsa-miR-302c-3p, hsa-miR-1-3p, hsa-miR-3190-5p, hsa-miR-4710, hsa-miR-377-3p, hsa-miR-6506-5p, hsa-miR-27b-3p, hsa-miR-4433a-3p, hsa-miR-3198, hsa-miR-1238-3p, hsa-miR-7114-5p, hsa-miR-200c-5p, hsa-miR-1260b, hsa-miR-548z, hsa-miR-5197-3p, hsa-miR-143-5p, hsa-miR-4310,
hsa-miR-6819-5p, hsa-miR-375-3p, hsa-miR-520h, hsa-miR-4668-5p, hsa-miR-1228-3p, hsa-miR-604, hsa-miR-5195-5p, hsa-miR-4302, hsa-miR-663b, hsa-miR-138-5p, hsa-miR-5587-5p, hsa-miR-3974, hsa-miR-5691, hsa-miR-3692-3p, hsa-miR-6851-3p, hsa-miR-6073, hsa-miR-4701-5p, hsa-miR-6780a-5p, hsa-miR-186-5p, hsa-miR-921, hsa-miR-627-3p, hsa-miR-142-3p, hsa-miR-6795-5p, hsa-miR-3915, hsa-miR-4487,
hsa-miR-424-5p, hsa-miR-421, hsa-miR-1206, hsa-miR-7703, hsa-miR-30e-5p, hsa-miR-6806-5p, hsa-miR-1289, hsa-miR-4722-3p, hsa-miR-5572, hsa-miR-5192, hsa-miR-106a-5p, hsa-miR-6083, hsa-miR-4447, hsa-miR-6748-5p, hsa-miR-4472, hsa-miR-5698, hsa-miR-766-3p, hsa-miR-1183, hsa-miR-3529-3p, hsa-miR-636, hsa-miR-4521, hsa-miR-3126-3p, hsa-miR-141-5p, hsa-miR-575, hsa-miR-3663-5p,
hsa-miR-24-3p, hsa-miR-516a-3p, hsa-miR-19b-3p, hsa-miR-6511a-5p, hsa-miR-4443, hsa-miR-5196-3p, hsa-miR-7161-5p, hsa-miR-27a-3p, hsa-miR-190a-3p, hsa-miR-7847-3p, hsa-miR-6838-5p, hsa-miR-6778-3p, hsa-miR-429, hsa-miR-3689d, hsa-miR-4675, hsa-miR-3163, hsa-miR-6769a-5p, hsa-miR-3160-3p, hsa-miR-619-5p, hsa-miR-4418, hsa-miR-3150a-3p, hsa-miR-96-3p, hsa-miR-8055, hsa-miR-7110-3p, hsa-miR-603,
hsa-miR-372-5p, hsa-miR-6504-3p, hsa-miR-4314, hsa-miR-23a-5p, hsa-miR-4452, hsa-miR-3140-3p, hsa-miR-3662, hsa-miR-6856-3p, hsa-miR-514a-5p, hsa-miR-505-3p, hsa-miR-20b-5p, hsa-miR-5703, hsa-miR-1306-5p, hsa-miR-4712-3p, hsa-miR-3065-3p, hsa-miR-133a-3p, hsa-miR-6759-3p, hsa-miR-218-5p, hsa-miR-4782-3p, hsa-miR-511-5p, hsa-miR-6886-5p, hsa-miR-1253, hsa-miR-188-3p, hsa-miR-3161, hsa-miR-4756-5p,
hsa-miR-6745, hsa-miR-4786-5p, hsa-miR-576-3p, hsa-miR-548d-3p, hsa-miR-6760-5p, hsa-miR-5589-5p, hsa-miR-6827-3p, hsa-miR-508-5p, hsa-miR-6808-5p, hsa-miR-513c-5p, hsa-miR-4708-5p, hsa-miR-5692a, hsa-miR-1272, hsa-miR-16-2-3p, hsa-miR-510-3p, hsa-miR-4254, hsa-miR-4741, hsa-miR-1255b-5p, hsa-miR-6131, hsa-miR-4784, hsa-miR-4454, hsa-miR-18b-5p, hsa-miR-3919, hsa-miR-4524b-3p, hsa-miR-4269,
hsa-miR-3120-5p, hsa-miR-4306, hsa-miR-6130, hsa-miR-203a-3p, hsa-miR-6807-5p, hsa-miR-6888-3p, hsa-miR-4802-3p, hsa-miR-195-3p, hsa-miR-5093, hsa-miR-887-5p, hsa-miR-140-3p, hsa-miR-4637, hsa-miR-548bb-3p, hsa-miR-668-3p, hsa-miR-6784-3p, hsa-miR-6077, hsa-miR-3178, hsa-miR-4531, hsa-miR-411-5p
